positive regulation of neutrophil migration
Homo sapiens, Gene Ontology annotations

Any process that activates or increases the frequency, rate or extent of neutrophil migration.

Identifier: GO:1902624
Synonyms: up regulation of neutrophil migration; up-regulation of neutrophil migration; upregulation of neutrophil migration
Parent terms: is a positive regulation of leukocyte migration; is a regulation of neutrophil migration
Regulates: positively regulates neutrophil migration
Child terms with annotated genes: positive regulation of neutrophil chemotaxis (25); positive regulation of neutrophil extravasation (5)
Aspect: biological process
Evidence codes: IEA electronic annotation; IMP mutant phenotype; ISS sequence or structural similarity

Genes annotated directly (5):
- FUT4 (fucosyltransferase 4): involved in, ISS; IEA
- MRGPRX2 (MAS related GPR family member X2): involved in, ISS
- NCKAP1L (NCK associated protein 1 like): involved in, IMP PMID:32647003
- RTN4 (reticulon 4): involved in, ISS
- FUT7 (fucosyltransferase 7): involved in, ISS

Further genes annotated to more specific terms (27):
- CCL19 (C-C motif chemokine ligand 19)
- C3AR1 (complement C3a receptor 1)
- CD74 (CD74 molecule)
- C1QBP (complement C1q binding protein)
- ADAM8 (ADAM metallopeptidase domain 8)
- XG (Xg glycoprotein (Xg blood group))
- MCU (mitochondrial calcium uniporter)
- MDK (midkine)
- RAC1 (Rac family small GTPase 1)
- CD99 (CD99 molecule (Xg blood group))
- MOSPD2 (motile sperm domain containing 2)
- DAPK2 (death associated protein kinase 2)
- IL23A (interleukin 23 subunit alpha)
- PERP (p53 apoptosis effector related to PMP22)
- CXCL8 (C-X-C motif chemokine ligand 8)
- THBS4 (thrombospondin 4)
- TIRAP (TIR domain containing adaptor protein)
- DNM1L (dynamin 1L)
- C5AR1 (complement C5a receptor 1)
- CCL21 (C-C motif chemokine ligand 21)
- MYO1F (myosin IF)
- RIPOR2 (RHO family interacting cell polarization regulator 2)
- RAC2 (Rac family small GTPase 2)
- CAMK1D (calcium/calmodulin dependent protein kinase ID)
- CCR7 (C-C motif chemokine receptor 7)
- EDN1 (endothelin 1)
- XCL1 (X-C motif chemokine ligand 1)
